# gamma-secretase complex

Organism: Xenopus laevis
Source: Gene Ontology annotations
Aspect: cellular component
Evidence codes: IEA electronic annotation; ISS sequence or structural similarity

A protein complex that has aspartic-type endopeptidase activity and contains a presenilin catalytic subunit (either PSEN1 or PSEN2), an APH1 subunit (multiple genes and splice variants exist), nicastrin (NCT), and presenilin enhancer (aka PEN-2 or Psenen), as the core complex. Variants of the complex with different subunit compositions differ in localization and specific substrates. Additionally, variants of the complex exist that contain a additional regulatory subunit as well as the four core subunits; known regulatory subunits include gamma-secretase-activating protein (aka gSAP), TMP1 (aka TMED10), and CD147 antigen (aka basigin). Gamma-secretase cleaves type I transmembrane protein substrates, including the cell surface receptor Notch and the amyloid-beta precursor protein.

Genes annotated directly (3):
- aph1a.L (aph-1 homolog A, gamma secretase subunit L homeolog): part of, IEA
- aph1a.S (aph-1 homolog A, gamma secretase subunit S homeolog): part of, IEA
- psen1.L (presenilin 1 L homeolog): part of, ISS

Identifier: GO:0070765
Synonyms: presenilin complex
Parent terms: is a plasma membrane protein complex; is a catalytic complex
